regulation of transport (GO:0051049)
Caenorhabditis elegans, WormEnrichr library GO Biological Process GeneRIF

Set type: genes linked to the term through PubMed papers that mention both

Genes (30):
aak-2, apa-2, atf-7, casy-1, ceh-23, cep-1, cnnm-1, cnnm-3, dapk-1, dat-1, dlk-1, dyn-1, erg-28, max-1, mir-60, ncap-1, phb-1, pkc-2, pmk-3, ptrn-1, rab-28, sec-22, sid-5, slo-1, sma-10,
sma-6, tom-1, trt-1, unc-13, unc-18
